Organism: Danio rerio
Source: Alliance of Genome Resources disease annotations
Evidence codes: IEA electronic annotation

Associated genes (29):
- sox17 (SRY-box transcription factor 17): marker via orthology, IEA based on SOX17 (Hsa)
- vip (vasoactive intestinal peptide): implicated via orthology, IEA based on Vip (Mmu)
- adora2aa (adenosine A2a receptor a): implicated via orthology, IEA based on Adora2a (Mmu)
- il6 (interleukin 6 (interferon, beta 2)): implicated via orthology, IEA based on IL6 (Hsa)
- adora2ab (adenosine A2a receptor b): implicated via orthology, IEA based on Adora2a (Mmu)
- kcnk3a (potassium two pore domain channel subfamily K member 3a): implicated via orthology, IEA based on KCNK3 (Hsa)
- pparg (peroxisome proliferator-activated receptor gamma): implicated via orthology, IEA based on Pparg (Mmu)
- slc6a4a (solute carrier family 6 member 4a): implicated via orthology, IEA based on SLC6A4 (Hsa)
- smad9 (SMAD family member 9): implicated via orthology, IEA based on SMAD9 (Hsa), Smad9 (Mmu)
- mfn1a (mitofusin 1a): marker via orthology, IEA based on MFN1 (Hsa)
- capns1b (calpain, small subunit 1 b): implicated via orthology, IEA based on CAPNS1 (Hsa)
- bmpr2b (bone morphogenetic protein receptor type 2b): implicated via orthology, IEA based on BMPR2 (Hsa), Bmpr2 (Mmu)
- slc6a4b (solute carrier family 6 member 4b): implicated via orthology, IEA based on SLC6A4 (Hsa)
- cav1 (caveolin 1): implicated via orthology, IEA based on CAV1 (Hsa)
- ryr1a (ryanodine receptor 1a (skeletal)): implicated via orthology, IEA based on RYR1 (Hsa)
- fgfr2 (fibroblast growth factor receptor 2): marker via orthology, IEA based on FGFR2 (Hsa)
- ptgis (prostaglandin I2 (prostacyclin) synthase): implicated via orthology, IEA based on PTGIS (Hsa)
- trim63b (tripartite motif containing 63b): marker via orthology, IEA based on TRIM63 (Hsa)
- id1 (inhibitor of DNA binding 1, HLH protein): marker via orthology, IEA based on ID1 (Hsa)
- trim63a (tripartite motif containing 63a): marker via orthology, IEA based on TRIM63 (Hsa)
- fbxo32 (F-box protein 32): marker via orthology, IEA based on FBXO32 (Hsa)
- capns1a (calpain, small subunit 1 a): implicated via orthology, IEA based on CAPNS1 (Hsa)
- bmpr2a (bone morphogenetic protein receptor type 2a): implicated via orthology, IEA based on BMPR2 (Hsa), Bmpr2 (Mmu)
- kcnk3b (potassium two pore domain channel subfamily K member 3b): implicated via orthology, IEA based on KCNK3 (Hsa)
- mfn1b (mitofusin 1b): marker via orthology, IEA based on MFN1 (Hsa)
- vipb (vasoactive intestinal peptide b): implicated via orthology, IEA based on Vip (Mmu)
- mfn2 (mitofusin 2): marker via orthology, IEA based on MFN2 (Hsa)
- ryr1b (ryanodine receptor 1b (skeletal)): implicated via orthology, IEA based on RYR1 (Hsa)
- atp13a3 (ATPase 13A3): implicated via orthology, IEA based on ATP13A3 (Hsa)

Disease: primary pulmonary hypertension
A chronic pulmonary heart disease characterized by an increase of blood pressure in the pulmonary artery, pulmonary vein, or pulmonary capillaries, among others, has symptoms shortness of breath, dizziness, fainting, leg swelling.
Identifier: DOID:14557
Synonyms: familial primary pulmonary hypertension; heritable pulmonary arterial hypertension; idiopathic and/or familial pulmonary arterial hypertension; idiopathic pulmonary arterial hypertension; idiopathic pulmonary hypertension; idiopathic pulmonary hypertensions
Parent terms: is a digenic disease; is a chronic pulmonary heart disease; is a pulmonary hypertension
